# keratoconjunctivitis

Organism: Xenopus laevis
Source: Alliance of Genome Resources disease annotations
Evidence codes: IEA electronic annotation

Simultaneous inflammation of the cornea and conjunctiva.

Associated genes (4):
- muc5ac.L (mucin 5AC, oligomeric mucus/gel-forming L homeolog): marker via orthology, IEA based on MUC5AC (Hsa)
- muc5ac.S (mucin 5AC, oligomeric mucus/gel-forming S homeolog): marker via orthology, IEA based on MUC5AC (Hsa)
- tlr2.L (toll like receptor 2 L homeolog): marker via orthology, IEA based on TLR2 (Hsa)
- tlr2.S (toll like receptor 2 S homeolog): marker via orthology, IEA based on TLR2 (Hsa)

Further genes annotated to more specific terms (6):
- maml1.S (mastermind like transcriptional coactivator 1 S homeolog)
- tnf.S (tumor necrosis factor S homeolog)
- maml1.L (mastermind like transcriptional coactivator 1 L homeolog)
- il6.L (interleukin 6 L homeolog)
- il6.S (interleukin 6 S homeolog)
- tnf.L (tumor necrosis factor L homeolog)

Identifier: DOID:9368
Parent terms: is a keratitis; is a conjunctivitis
Child terms with annotated genes: keratoconjunctivitis sicca (6)
